GO0071464 cellular response to hydrostatic pressure
Homo sapiens, miEAA, miRWalk GO mature

microRNAs (12):
- hsa-let-7f-5p
- hsa-miR-106a-5p
- hsa-miR-106b-5p
- hsa-miR-148b-3p
- hsa-miR-17-5p
- hsa-miR-19b-3p
- hsa-miR-21-5p
- hsa-miR-26b-5p
- hsa-miR-29c-3p
- hsa-miR-335-5p
- hsa-miR-93-5p
- hsa-miR-98-5p
